Organism: Homo sapiens
Source: Enrichr library BioPlex 2017
Set type: proteins that physically interact with the named protein or belong to its complex
Resource: http://bioplex.hms.harvard.edu/

Genes (12):
- ADAMTS4 (ADAM metallopeptidase with thrombospondin type 1 motif 4)
- DEFA1 (defensin alpha 1)
- KIRREL2 (kirre like nephrin family adhesion molecule 2)
- KLK11 (kallikrein related peptidase 11)
- LYZL1 (lysozyme like 1)
- LYZL2 (lysozyme like 2)
- ODAPH (odontogenesis associated phosphoprotein)
- PRSS37 (serine protease 37)
- PTPRK (protein tyrosine phosphatase receptor type K)
- SCGB1D1 (secretoglobin family 1D member 1)
- TAFA3 (TAFA chemokine like family member 3)
- TAFAZZIN (tafazzin, phospholipid-lysophospholipid transacylase)

Gene set: MANBA
